Organism: Homo sapiens
Source: ChEA3 tissue library, retina
Content: genes co-expressed with the factor in samples of this tissue

Co-expressed genes (300):
SLC25A27, MTERF2, RBM5, ZSWIM5, POGZ, CLK1, WDR19, PHC1, LMBR1L, RBM6, DMTF1, NCAM1, LRRN3, CLK4, KMT5B, BACH2, GTF2IP1, SRRM4, CXXC4, EPC1, CGN, C2CD5, ZNF767P, TRIM52, RBM4B,
TMTC2, SORCS1, SEMA6A, PTPRO, PNISR, RIMS3, NSG2, ZFP62, AIF1L, TRIM67, AGAP4, SUPT7L, ZNF300, CADM3, FYN, SOX2, RNPC3, GTF2IRD2B, SRGAP3, PTPRD, RSRC2, PCGF3, ARK2C, TTC14, MPPED2,
CUX2, MEX3A, ANKZF1, MAB21L1, DCAF8, NWD2, NREP, C2orf68, DTX4, ZNF662, KIAA0408, OSGEP, PARP6, ZNF248, SENP7, SF3B1, HEYL, ADAM1A, ZNF3, CYP4F25P, OGA, SRSF5, ARGLU1, HNRNPDL, TIA1,
MOB3B, LUC7L, METTL3, LRRTM2, CRIP3, ZBED5, IP6K2, YTHDC1, SNRPGP10, NES, SULT1C4, ZNF84, KLHDC8A, TFAP2B, PLPPR1, MAPK8, ADGRL2, FABP7, RIMKLB, PTPRZ1, NBPF12, BHLHE22, VASH2, MAGI1, WDR48,
HNRNPH1, RIMBP2, ZSCAN9, GDPD2, MYB, SECISBP2, KIDINS220, SCN3B, RASA4, MLLT10, TSC1, PAX6, ZNF117, ZNF641, TSTD2, RNF144A, PSD2, DNALI1, ZSCAN26, NR2E1, WASH5P, ATAT1, CCDC14, GPM6A, ZKSCAN7,
TRA2A, SUPT20H, AP4B1, NR2C1, LSM11, CELF2, CD200, NKTR, TRIM24, CREBZF, PPIEL, JAKMIP2, HNRNPA1L2, FXYD6, KDM3A, ARHGAP21, ANAPC4, EPC2, KIT, CELF5, ZMAT1, LUC7L3, MRPL9P1, TMEM178A, CCNG2,
HECTD2, ASCL1, FNBP4, NAA40, THSD7A, GRIA2, GRIN3A, CCT6A3P, C9orf72, GTF2IP4, UBXN7, CEP41, KANSL3, RALGPS1, UHRF2, RBM33, TRMT13, CSRNP2, CASTOR3P, COMMD3, DCTN4, SLC35E2B, NEUROG2, CPSF7, NR2C2,
GRIP1, ZNF251, PURG, NRCAM, EPM2AIP1, NSD3, STRIP1, SOX4, KLHL7, ANKRD10, FAR2P2, RABL2A, PAN3, SFPQ, ZNF608, STMN1, PKIA, ZNF605, MSL2, SEC61A2, FNBP1L, TOX, STON1, PLGLB1, AP002530.2,
MEIS1, TRIM71, CNOT2, MED28, ARMCX4, PRPF3, PRPF38A, MARCHF8, SEZ6L, CRACD, DDX17, MATCAP1, ZNF512, CYP2C8, PCDHB15, DENND11, GRIA1, RIPOR2, PAN2, ZNF318, ZNF22, RBM22, PNN, FUBP1, GRIK2,
NAA16, SLC4A8, ERV3-1, SCN2A, RBM8A, STAG3, TMEM218, MVB12B, CLK2, RP3-403A15.5, CCDC88A, FGFBP3, ZDHHC17, CLVS1, TOX3, SORCS2, ARHGEF26, NEUROD4, DCLK2, RRN3P1, MAP6, NXF1, TMTC4, RBM17, ARHGEF7,
DACH1, TMEM121B, AHSA2P, PCDH19, KAT6B, GTF2I, ZNF202, ADGRA1, RBM48, ZNF140, TARDBP, AGO4, NNAT, RP4-635E18.9, FGF9, TNKS, SRSF11, UBXN2B, DPY19L2, TMEM169, KMT2E, RHBDL3, NOVA2, FBXW7, UBN2,
PDE7A, CNR1, PARP2, SREK1, SETD5, RP11-798K23.5, TOP2B, PTCH1, GLCCI1, RP11-480N24.4, FAM184B, ATL1, CDH20, POU3F2, LGR4, MPHOSPH8, UPF3A, ACTL6B, CNOT8, NOVA1, TMEM35A, NXF2B, TFDP2, NCAN, SYT6

Transcription factor: MTERF4 (mitochondrial transcription termination factor 4)
